# ZNF264 (zinc finger protein 264)

Organism: Homo sapiens
Source: ChEA3 tissue library, ovary
Content: genes co-expressed with the factor in samples of this tissue

Co-expressed genes (300):
ZNF8 RASEF ZNF587 UBA7 HLA-V AGO3 ZNF445 PEX26 EPHA1 CYP3A5 FAM221A GOSR1 ITGAL RP11-1023L17.1 PEAK1 NUGGC ZNF844 FRK ZNF460 GSN SFT2D2 PGPEP1 ZNF490 ZNF506 MPV17L
FCN1 ZNF154 HLA-DQA1 SIGLEC1 ATP9B ZBTB37 APOL6 SLC35E3 MORC4 KSR2 LRMDA ZBED8 PDZD2 EEF2K PPARA SLC27A1 ORAI2 C4orf36 RSRP1 TRIM72 RREB1 ZNF674 METTL2B BX842568.1 TIPE1
ITPKB PHC3 ZSWIM1 RP11-241I20.1 CTB-88F18.2 NPIPB4 CFAP74 RILPL2 LRP1 KLHL6 IGSF9 RPAP2 UBN2 CDH22 HTR5A TEDDM1 TCEANC PPP1R21 KIF26B DOP1B HELB OR10R3P ZNF320 PSTPIP1 MYL10
TSNARE1 ZNF562 CDKL5 RP11-124L9.2 ZNF26 RPS6KA5 AFDN ATP9A ZBTB20 CYSLTR1 NOPCHAP1 FAM241A RP11-1023L17.2 WTIP MDM4 MTCO1P51 ZNF776 NIBAN3 P2RX5-TAX1BP3 FAM228B RP11-560A7.1 ZNF891 ZNF785 ZNF724 YIPF4
SLC49A3 SYTL1 SZT2 WDPCP POLR1HASP SLCO2B1 HDAC6 GABPB2 GTF2IRD2 IRGQ ABCC9 WDR81 ZNF101 RP4-728D4.3 BCAM TRAPPC9 ATG2A CREBRF SMAD2 POU2AF1 RP11-549A6.1 GRB10 SLC1A7 LPP CACNA1A
CASP10 SOX10 NOTCH4 PTCRA KMT2C PHLDB1 KLRD1 SLC35G3 MYH14 PSD4 GARIN5B COL16A1 MTND1P11 ZNF788P INTU CIITA KIAA1328 BLOC1S6 CNR2 PLEKHM1P1 HMGB1P41 NPR1 OR8H1 DNHD1 MTRFR
ZKSCAN3 ARL2BPP1 RP5-901A4.5 ZBTB25 ZNF397 ADAMTSL3 ASS1P1 TRANK1 CD93 INO80D CCDC180 RP11-565H13.3 ASB3 RP11-807H22.5 RP11-49K24.9 HNRNPA1P54 ZNRF3 RP1-4G17.5 CTSF YBX1P7 SEPTIN4 AC018442.1 SLC5A5 GGT5 TAF8
ACOX1 TMEM45A CH507-254M2.4 OR51H2P RP11-677O4.4 MED28 PLEKHG7 CHST12 H2AC6 RP11-510M2.4 VASH2 BRWD1P3 TMEM63A TTC7B ZNF557 PLXNB1 KRTAP10-13P MAPK15 GNRHR2 THBS2 RP11-1109M24.15 PCDHGA6 FCGR3A MTND4LP10 CICP11
IRX1 AKNA MIPOL1 RP11-97N10.1 DACT3 AMELX TMEM127 ZNF483 RP6-218J18.2 KIAA1217 MED28P8 GAS7 CRYAA SFI1 SPATA31A7 SLC22A8 RP11-375N15.1 GRAP SUMO2P17 LGALS7 LAIR1 Z95704.3 MAB21L3 RP1-76C18.1 RP5-964H19.2
PATJ RP11-747H12.1 POMK TBC1D8B ALDH2 CPN2 FBXL20 EXOGP1 RP11-397E7.4 ZC3H6 RP11-355I22.8 KCNG4 CICP20 OR52I1 IFNL4 CAPS AC110926.4 MYO5BP3 ZNF556 CLN5 CBFA2T2 SH2D7 PDE10A WFIKKN1 PIAS2
IGHG4 GNB5 ESR1 TRPS1 EPPK1 SCAI TNS2 TRIM41 ABCA17P RP11-296P7.4 KRT8P23 BORCS8 C20orf204 ASTN2 BTN1A1 DNAL1 OR51F5P STAB1 TMEM212 MYLIP ZKSCAN1 NLRC5 SLFN5 TRIM38 ACP5
FGF13 OBSCN PCDHA4 IGF1 ZBTB8A CLEC16A ZNF551 SLC25A5P5 RAB44 RP11-140K17.2 ZNF273 NCKAP1L TOGARAM2 TCEANC2 RP11-872D17.8 FSIP2 LSAMP SAG B4GALNT2 OLA1P3 FAM185A MARK2P6 OR2A12 TMEM192 CD4
